succinic semialdehyde dehydrogenase deficiency
Drosophila melanogaster, Alliance of Genome Resources disease annotations

A gamma-amino butyric acid metabolism disorder that is characterized by a deficiency of succinic semialdehyde dehydrogenase resulting in elevated levels of gamma-hydroxybutyric acid.

Identifier: DOID:0060175
Synonyms: 4-hydroxybutyric aciduria; 4-hydroxybutyricaciduria; GABA metabolic defect; gamma-hydroxybutyric acidemia; gamma-hydroxybutyric aciduria; SSADH
Parent terms: is a gamma-amino butyric acid metabolism disorder; is a Developmental Disabilities; is a amino acid metabolic disorder
Evidence codes: IEA electronic annotation

Associated genes (1):
- Ssadh (Succinic semialdehyde dehydrogenase): implicated via orthology, IEA based on ALDH5A1 (Hsa)
